GO term: negative regulation of mitochondrial ATP synthesis coupled proton transport
Species: Canis lupus familiaris
Database: Gene Ontology annotations
Description: Any process that stops, prevents or reduces the frequency, rate or extent of mitochondrial ATP synthesis coupled proton transport.
Identifier: GO:1905707
Parent terms: is a regulation of mitochondrial ATP synthesis coupled proton transport; is a negative regulation of ATP biosynthetic process
Regulates: negatively regulates proton motive force-driven mitochondrial ATP synthesis
Aspect: biological process
Evidence codes: IEA electronic annotation

Genes annotated directly (1):
- ATP5IF1 (ATP synthase inhibitory factor subunit 1): involved in, IEA
